Organism: Homo sapiens
Source: DisGeNET, all sources
Class: Neoplastic Process

Score below 0.1, mostly text-mined (14):
- MDM2 (MDM2 proto-oncogene)
- CD6 (CD6 molecule)
- CD34 (CD34 molecule)
- CDK4 (cyclin dependent kinase 4)
- DDIT3 (DNA damage inducible transcript 3)
- GTF2H1 (general transcription factor IIH subunit 1)
- KRAS (KRas proto-oncogene, GTPase)
- LRP1 (LDL receptor related protein 1)
- PLAG1 (PLAG1 zinc finger)
- PMAIP1 (phorbol-12-myristate-13-acetate-induced protein 1)
- SQSTM1 (sequestosome 1)
- KHDRBS1 (KH RNA binding domain containing, signal transduction associated 1)
- NUP62 (nucleoporin 62)
- DCTN4 (dynactin subunit 4)

Disease: Lipomatous neoplasm
UMLS: C0206631
